Organism: Mus musculus
Source: Gene Ontology annotations
Aspect: biological process
Evidence codes: IEA electronic annotation; IMP mutant phenotype; ISO sequence orthology; ISS sequence or structural similarity

Genes annotated directly (1):
- Poglut1 (protein O-glucosyltransferase 1): involved in, IMP PMID:26496195; ISS; IEA; ISO

Genes annotated directly: involved in, ISS; IEA; ISO (5):
- Gxylt1 (glucoside xylosyltransferase 1)
- Poglut3 (protein O-glucosyltransferase 3)
- Poglut2 (protein O-glucosyltransferase 2)
- Xxylt1 (xyloside xylosyltransferase 1)
- Gxylt2 (glucoside xylosyltransferase 2)

GO term: protein O-linked glycosylation via glucose
A glycoprotein biosynthetic process starting with the covalent linkage of a glucose via a beta-glycosidic bond to the oxygen atom of a serine, threonine or tyrosine side chain in a protein, which can be further elongated with the sequential addition of sugar units resulting in the formation of a protein O-linked glycan.
Identifier: GO:0180059
Parent terms: is a protein O-linked glycosylation
